normal growth on oxaliplatin
Schizosaccharomyces pombe, PomBase single-locus phenotype annotations

A phenotype in which vegetative cell population growth is normal (i.e. indistinguishable from wild type) in a medium containing oxaliplatin.

Identifier: FYPO:0004411
Synonyms: normal cell population growth in presence of oxaliplatin; normal cell population growth on oxaliplatin; normal vegetative cell population growth on oxaliplatin
Parent terms: is a normal vegetative cell population growth

Genes whose perturbation gives this phenotype (3):
- rad2 (FEN-1 endonuclease Rad2): rad2-44 (unknown, Not assayed or wild type, cell growth assay) PMID:9658208
- rad15 (transcription factor TFIIH complex subunit Rad15): rad15-P (amino_acid_mutation, Not assayed or wild type, cell growth assay) PMID:9658208
- rhp7 (DNA repair protein): rad7-185 (unknown, Not assayed or wild type, cell growth assay) PMID:9658208
